# porphyrin-containing compound biosynthetic process

Organism: Homo sapiens
Source: Harmonizome dataset GO Biological Process Annotations 2023
Set type: biological process
Association: gene-biological process associations from curated gene annotations
Measurement: association by literature curation

The chemical reactions and pathways resulting in the formation of any member of a large group of derivatives or analogs of porphyrin. Porphyrin consists of a ring of four pyrrole nuclei linked each to the next at their alpha positions through a methine group. (Gene Ontology, GO_0006779)

Genes (22):
ABCB10, ABCB6, ALAD, ALAS1, ALAS2, ATP5IF1, COX10, COX15, CPOX, FECH, FLVCR1, FXN, HCRT, HMBS, NFE2L1, PGRMC1, RSAD1, SLC25A38, SUCLA2, TSPO, UROD, UROS

Link: http://amigo.geneontology.org/amigo/term/GO_0006779
